MyD88 deficiency (TLR2/4)
Homo sapiens, miEAA, miRPathDB Reactome mature

microRNAs (1):
- hsa-miR-146a-5p
